Compound: SANGUINARIUM CHLORIDE
Species: Homo sapiens
Database: DGIdb

Targets (8):
- IDH1 (isocitrate dehydrogenase (NADP(+)) 1): DTC
- FEN1 (flap structure-specific endonuclease 1): DTC
- POLI (DNA polymerase iota): DTC
- MAPT (microtubule associated protein tau): DTC
- MAPK1 (mitogen-activated protein kinase 1): DTC
- MPHOSPH8 (M-phase phosphoprotein 8): DTC
- POLB (DNA polymerase beta): DTC
- EHMT2 (euchromatic histone lysine methyltransferase 2): DTC
